negative regulation of dendrite development
Rattus norvegicus, Gene Ontology annotations

Any process that stops, prevents, or reduces the frequency, rate or extent of dendrite development.

Identifier: GO:2000171
Parent terms: is a negative regulation of neuron projection development; is a regulation of dendrite development; is a negative regulation of developmental process
Regulates: negatively regulates dendrite development
Aspect: biological process
Evidence codes: IBA biological aspect of ancestor; IDA direct assay; IEA electronic annotation; IMP mutant phenotype; ISO sequence orthology

Genes annotated directly (12):
- Carm1 (coactivator-associated arginine methyltransferase 1): involved in, IMP PMID:22736542
- Gsk3b (glycogen synthase kinase 3 beta): involved in, IMP PMID:23470087; IEA
- Kiaa0319 (KIAA0319 homolog): involved in, IEA; ISO
- Sez6 (seizure related 6 homolog): acts upstream of or within, ISO
- Fat3 (FAT atypical cadherin 3): acts upstream of or within, ISO
- Ptprz1 (protein tyrosine phosphatase, receptor type Z1): involved in, IDA PMID:11431463
- Gsk3a (glycogen synthase kinase 3 alpha): involved in, IMP PMID:23470087; IEA
- Arf6 (ARF GTPase 6): involved in, IMP PMID:12032543
- Mgarp (mitochondria-localized glutamic acid-rich protein): involved in, ISO
- Zfp296 (zinc finger protein 296): involved in, IBA
- Bcl11a (BCL11 transcription factor A): involved in, IMP PMID:19616629; ISO
- Cyth2 (cytohesin 2): involved in, IMP PMID:12032543
